Diamond-Blackfan anemia 9
Drosophila melanogaster, Alliance of Genome Resources disease annotations

A Diamond-Blackfan anemia that has material basis in heterozygous mutation in the RPS10 gene on chromosome 6p21.31.

Identifier: DOID:0111884
Synonyms: DBA9; RPS10-related Diamond-Blackfan anemia
Parent terms: is a autosomal dominant disease; is a Diamond-Blackfan anemia
Evidence codes: IEA electronic annotation

Associated genes (2):
- RpS10a (Ribosomal protein S10a): implicated via orthology, IEA based on RPS10 (Hsa)
- RpS10b (Ribosomal protein S10b): implicated via orthology, IEA based on RPS10 (Hsa)
